Organism: Schizosaccharomyces pombe
Source: Gene Ontology annotations
Aspect: biological process
Evidence codes: IDA direct assay; IMP mutant phenotype

Genes annotated directly (3):
- gpa1 (G-protein alpha subunit): involved in, IMP PMID:1905818; IMP PMID:19285552
- rgs1 (G-protein-signaling regulator Rgs1): involved in, IMP PMID:11554925
- sxa2 (serine carboxypeptidase Sxa2): involved in, IDA PMID:8879048; IMP (occurs in H minus) PMID:9191273; IMP (occurs in H minus) PMID:9599405

GO term: negative regulation of pheromone response MAPK cascade
Any process that stops, prevents or reduces the frequency, rate or extent of a pheromone response MAPK cascade.
Identifier: GO:0180040
Parent terms: is a negative regulation of MAPK cascade; is a regulation of pheromone response MAPK cascade
Regulates: negatively regulates pheromone response MAPK cascade
